Organism: Mus musculus
Source: Alliance of Genome Resources curated wild-type expression
Aspect: anatomical structure

Genes expressed here (2):
- Pecam1 (platelet/endothelial cell adhesion molecule 1): (TS27, immunohistochemistry) PMID:21878515; (TS28, immunohistochemistry) PMID:21878515
- Slc7a5 (solute carrier family 7 (cationic amino acid transporter, y+ system), member 5): (TS28, immunohistochemistry) PMID:21878515; (TS28, RNA in situ) PMID:21878515; 1 more

Structure: spiral vessel
Identifier: EMAPA:35801
Parent terms: part of cochlear duct
